Organism: Homo sapiens
Source: Enrichr library lncHUB lncRNA Co-Expression
Set type: genes whose expression correlates most with the named gene across public RNA-seq samples
Resource: https://amp.pharm.mssm.edu/lnchub/

Genes (100):
- CALHM6 (calcium homeostasis modulator family member 6)
- FERMT3 (FERM domain containing kindlin 3)
- FCER2 (Fc epsilon receptor II)
- SHISAL2A (shisa like 2A)
- NCF1 (neutrophil cytosolic factor 1)
- SLAMF6 (SLAM family member 6)
- KLRC4-KLRK1 (KLRC4-KLRK1 readthrough)
- BLK (BLK proto-oncogene, Src family tyrosine kinase)
- TRIM42 (tripartite motif containing 42)
- CCR5 (C-C motif chemokine receptor 5)
- CD80 (CD80 molecule)
- GTSF1L (gametocyte specific factor 1 like)
- RASAL3 (RAS protein activator like 3)
- HCLS1 (hematopoietic cell-specific Lyn substrate 1)
- AICDA (activation induced cytidine deaminase)
- PTPRCAP (protein tyrosine phosphatase receptor type C associated protein)
- LPXN (leupaxin)
- SPMIP7 (sperm microtubule inner protein 7)
- STAG3 (STAG3 cohesin complex component)
- DNAJC5B (DnaJ heat shock protein family (Hsp40) member C5 beta)
- MCOLN2 (mucolipin TRP cation channel 2)
- SAMSN1 (SAM domain, SH3 domain and nuclear localization signals 1)
- CLECL1 (C-type lectin like 1)
- CORO1B (coronin 1B)
- BATF (basic leucine zipper ATF-like transcription factor)
- HCST (hematopoietic cell signal transducer)
- CXCR3 (C-X-C motif chemokine receptor 3)
- PDCD1 (programmed cell death 1)
- CRTAM (cytotoxic and regulatory T cell molecule)
- TNFRSF13C (TNF receptor superfamily member 13C)
- CLEC2D (C-type lectin domain family 2 member D)
- EBI3 (Epstein-Barr virus induced 3)
- TIGIT (T cell immunoreceptor with Ig and ITIM domains)
- WAS (WASP actin nucleation promoting factor)
- SIT1 (signaling threshold regulating transmembrane adaptor 1)
- PRF1 (perforin 1)
- IL12RB1 (interleukin 12 receptor subunit beta 1)
- IL21R (interleukin 21 receptor)
- GNGT2 (G protein subunit gamma transducin 2)
- PAX5 (paired box 5)
- VPREB3 (V-set pre-B cell surrogate light chain 3)
- CNR2 (cannabinoid receptor 2)
- KBTBD8 (kelch repeat and BTB domain containing 8)
- BORCS8-MEF2B (BORCS8-MEF2B readthrough)
- IRF8 (interferon regulatory factor 8)
- DTX1 (deltex E3 ubiquitin ligase 1)
- GZMH (granzyme H)
- GCSAM (germinal center associated signaling and motility)
- MEF2B (myocyte enhancer factor 2B)
- IFNG (interferon gamma)
- POU2AF1 (POU class 2 homeobox associating factor 1)
- PLA2G2D (phospholipase A2 group IID)
- LAG3 (lymphocyte activating 3)
- VAV1 (vav guanine nucleotide exchange factor 1)
- HMHB1 (histocompatibility minor HB-1)
- CD48 (CD48 molecule)
- CD72 (CD72 molecule)
- CD83 (CD83 molecule)
- LIMD2 (LIM domain containing 2)
- HVCN1 (hydrogen voltage gated channel 1)
- CD53 (CD53 molecule)
- NFKBIE (NFKB inhibitor epsilon)
- TRAF1 (TNF receptor associated factor 1)
- ZC3H12D (zinc finger CCCH-type containing 12D)
- SNX11 (sorting nexin 11)
- CCL5 (C-C motif chemokine ligand 5)
- NKG7 (natural killer cell granule protein 7)
- SASH3 (SAM and SH3 domain containing 3)
- ARHGAP25 (Rho GTPase activating protein 25)
- SH2B2 (SH2B adaptor protein 2)
- FCRL3 (Fc receptor like 3)
- CD79A (CD79a molecule)
- FCRL5 (Fc receptor like 5)
- ZBTB32 (zinc finger and BTB domain containing 32)
- APOBEC3H (apolipoprotein B mRNA editing enzyme catalytic subunit 3H)
- SIRPG (signal regulatory protein gamma)
- CD79B (CD79b molecule)
- IL4 (interleukin 4)
- CD27 (CD27 molecule)
- TNFRSF17 (TNF receptor superfamily member 17)
- CD40 (CD40 molecule)
- SPATC1 (spermatogenesis and centriole associated 1)
- LTA (lymphotoxin alpha)
- LILRB4 (leukocyte immunoglobulin like receptor B4)
- TFEB (transcription factor EB)
- NLRP11 (NLR family pyrin domain containing 11)
- MAP4K1 (mitogen-activated protein kinase kinase kinase kinase 1)
- CORO1A (coronin 1A)
- GZMK (granzyme K)
- CD19 (CD19 molecule)
- TNFRSF9 (TNF receptor superfamily member 9)
- MS4A1 (membrane spanning 4-domains A1)
- BCL2A1 (BCL2 related protein A1)
- FASLG (Fas ligand)
- HLA-DOB (major histocompatibility complex, class II, DO beta)
- CCR7 (C-C motif chemokine receptor 7)
- KLRK1 (killer cell lectin like receptor K1)
- PYHIN1 (pyrin and HIN domain family member 1)
- NIBAN3 (niban apoptosis regulator 3)
- SP140 (SP140 nuclear body protein)

Gene list: LINC00158
